amphetamine-related disorders
Homo sapiens, Harmonizome dataset GAD Gene-Disease Associations

Set type: disease
Association: gene-disease associations curated from genetic association studies
Measurement: genetic association by data aggregation from genome-wide association and other genetic association studies

Genes (13):
BDNF, GSTM1, AKT1, COMT, GSTT1, NPY, NPY1R, PROKR2, ARRB2, OPRM1, GSTP1, PAWR, CYP2D6
